Relations of Homo sapiens TACR2 in curated interaction databases, through Pathway Commons

TACR2 interacts with GPRASP1 (HPRD) [PMID 15452121]; MTDH (BioGRID) [PMID 22199357]; TAC1 (BioGRID/HPRD) [PMID 7961636, 11786503]; TAC3 (BioGRID/HPRD) [PMID 7961636]; TAC4 (BioGRID/HPRD) [PMID 11786503].